axonemal dynein complex (GO:0005858)
Mus musculus, miEAA, GO Annotations indirect mature

microRNAs (1):
- mmu-miR-181a-5p
